GO term: enterobactin transmembrane transporter activity
Species: Pseudomonas aeruginosa PAO1
Database: Gene Ontology annotations
Description: Enables the directed movement of the siderochrome enterochelin, a cyclic trimer of 2, 3 dihydroxybenzoylserine from one side of a membrane to the other.
Identifier: GO:0042931
Synonyms: enterochelin transporter activity
Parent terms: is a siderophore-iron transmembrane transporter activity
Aspect: molecular function
Evidence codes: IBA biological aspect of ancestor; IEA electronic annotation; IMP mutant phenotype

Genes annotated directly (2):
- pfeA (ferric enterobactin receptor): enables, IMP PMID:8419284; IBA; IEA
- pirA (outer membrane receptor FepA): enables, IMP PMID:15899402; IEA
